GO term: morphogenesis of a branching epithelium
Species: Mus musculus
Database: Gene Ontology annotations
Description: The process in which the anatomical structures of a branched epithelium are generated and organized.
Identifier: GO:0061138
Parent terms: is a morphogenesis of a branching structure; is a morphogenesis of an epithelium
Child terms with annotated genes: branching morphogenesis of an epithelial tube (173); branching involved in prostate gland morphogenesis (13); branching involved in salivary gland morphogenesis (20); dichotomous subdivision of an epithelial terminal unit (11); lateral sprouting from an epithelium (9); branch elongation of an epithelium (19); branching involved in labyrinthine layer morphogenesis (14); branching involved in pancreas morphogenesis (1)
Aspect: biological process
Evidence codes: IEA electronic annotation; IGI genetic interaction; IMP mutant phenotype

Genes annotated directly (4):
- Btbd7 (BTB domain containing 7): involved in, IEA
- Sox10 (SRY (sex determining region Y)-box 10): acts upstream of or within, IGI with Sox9 (results in morphogenesis of lacrimal gland epithelium) PMID:24924191; IMP (results in morphogenesis of lacrimal gland epithelium) PMID:24924191 | involved in, IEA
- Sox8 (SRY (sex determining region Y)-box 8): acts upstream of or within, IGI with Sox9 PMID:21212101 | involved in, IEA
- Sox9 (SRY (sex determining region Y)-box 9): acts upstream of or within, IGI with Sox8 PMID:21212101; IGI with Sox10 (results in morphogenesis of lacrimal gland epithelium) PMID:24924191; IMP (results in morphogenesis of lacrimal gland epithelium) PMID:24924191 | involved in, IEA

Further genes annotated to more specific terms (202):
Acvr1, Adamts16, Adm, Agt, Ahr, Angpt1, Ar, Areg, B4galt1, Bcl2, Bmp2, Bmp4, Bmp7, Btrc, Casr, Ccl11, Cd44, Celsr1, Cited1, Clic4, Col4a1, Csf1, Csmd1, Ctnnb1, Ctnnbip1,
Ctsh, Ctsz, Cxcl12, Cxcr4, Dag1, Dchs1, Dchs2, Ddr1, Dicer1, Dlg1, Dlg5, Dll4, Dspp, Edn1, Ednra, Egf, Eng, Epha2, Esr1, Esrp1, Esrp2, Etv4, Ext1, Eya1, Fat4,
Fem1b, Fgf1, Fgf10, Fgf2, Fgf7, Fgf8, Fgfr1, Fgfr2, Flt1, Foxa1, Foxa2, Foxc2, Foxd1, Foxf1, Frs2, Fzd5, Gbx2, Gcm1, Gdf2, Gdf7, Gdnf, Gli2, Gli3, Gna13, Gpc3,
Grb2, Greb1l, Grhl2, Gzf1, Hhex, Hhip, Hmga2, Hnf1b, Hoxa11, Hoxa13, Hoxa5, Hoxb13, Hoxd11, Hoxd13, Hs3st3a1, Hs3st3b1, Igf1, Ihh, Il10, Il6, Ilk, Kdm5b, Kdr, Kras, Lama1,
Lama5, Lef1, Lhx1, Llgl2, Lrp5, Lrp6, Med1, Met, Mgp, Mks1, Mmp14, Msx2, Myc, Mycn, Ncoa3, Nfatc1, Nfatc3, Nfatc4, Nkx2-1, Nkx3-1, Nog, Notch1, Notch4, Npnt, Nrarp,
Nrp1, Pak1, Pax2, Pax8, Pbx1, Pdgfb, Pgf, Pgr, Phb2, Pitx2, Pkd1, Pkd2, Pkhd1, Plxna1, Plxnd1, Pml, Ppp1ca, Ppp3r1, Prox1, Pspn, Ptch1, Pxn, Rasip1, Rbm15, Rdh10,
Rspo2, Rspo3, Sall1, Sema3a, Sema3c, Sema3e, Sema5a, Sfrp1, Sfrp2, Shh, Six1, Slc12a2, Slit2, Smad4, Socs3, Sox2, Spint1, Spint2, Spry1, Spry2, Src, Srf, St14, Stk4, Tbx1,
Tbx2, Tbx20, Tbx3, Tcf21, Tek, Tfap2c, Tgfb1, Tgfbr2, Tgm2, Tie1, Timeless, Tmed2, Tmem59l, Tmem67, Tmtc3, Tnc, Trp63, Vangl2, Vdr, Vegfa, Wnt1, Wnt4, Wnt5a, Wnt6, Wnt9b,
Wt1, Yap1
